Organism: Drosophila melanogaster
Source: FlyEnrichr library GO Cellular Component 2018
Set type: genes annotated to a Gene Ontology cellular component

Genes (199):
Act5C, akirin, AlkB, aly, Arp5, Arp8, Asx, Bap60, BEAF-32, bon, Bre1, Brms1, Bx42, Caf1-55, caly, Cap-G, Cdk12, Cdk9, CG10336, CG11970, CG12081, CG12659, CG14220, CG15160, CG15356,
CG17059, CG18004, CG1894, CG31917, CG32202, CG3430, CG3815, CG7379, CG8677, chm, cid, d4, dom, Drep4, dwg, e(y)3, E(z), eco, enok, esc, Hat1, HDAC1, Hira, His1:CG31617, His1:CG33801,
His1:CG33804, His1:CG33807, His1:CG33810, His1:CG33813, His1:CG33816, His1:CG33819, His1:CG33822, His1:CG33825, His1:CG33828, His1:CG33831, His1:CG33834, His1:CG33837, His1:CG33840, His1:CG33843, His1:CG33846, His1:CG33849, His1:CG33852, His1:CG33855, His1:CG33858, His1:CG33861, His1:CG33864, His2A:CG31618, His2A:CG33808, His2A:CG33814, His2A:CG33817,
His2A:CG33820, His2A:CG33823, His2A:CG33826, His2A:CG33829, His2A:CG33832, His2A:CG33835, His2A:CG33838, His2A:CG33841, His2A:CG33844, His2A:CG33847, His2A:CG33850, His2A:CG33853, His2A:CG33856, His2A:CG33859, His2A:CG33862, His2A:CG33865, His2Av, His2B:CG17949, His2B:CG33868, His2B:CG33870, His2B:CG33872, His2B:CG33874, His2B:CG33876, His2B:CG33878, His2B:CG33880,
His2B:CG33882, His2B:CG33884, His2B:CG33886, His2B:CG33888, His2B:CG33890, His2B:CG33892, His2B:CG33894, His2B:CG33896, His2B:CG33898, His2B:CG33900, His2B:CG33902, His2B:CG33904, His2B:CG33906, His2B:CG33908, His2B:CG33910, His3:CG31613, His3:CG33803, His3:CG33806, His3:CG33809, His3:CG33812, His3:CG33815, His3:CG33818, His3:CG33821, His3:CG33824, His3:CG33827,
His3:CG33830, His3:CG33833, His3:CG33836, His3:CG33839, His3:CG33842, His3:CG33845, His3:CG33848, His3:CG33851, His3:CG33854, His3:CG33857, His3:CG33860, His3:CG33863, His3:CG33866, HmgD, Hmt4-20, HP1b, HP4, Hsc70-4, htk, Ino80, Iswi, Jarid2, JIL-1, Jra, Kdm5,
Lpt, mei-P22, mms4, mof, Mst77F, Mgtor, mu2, Myb, Nipped-B, Nup153, ord, Parp1, pho, phol, Polr3G, pont, pps, prod, ProtB, Rad17, rad50, Ravus, Rel, rept, Rif1,
rump, Sap130, Sce, Sin3A, Smyd5, SmydA-8, stil, Su(var)2-HP2, Su(var)205, Su(var)3-3, Su(z)12, tbrd-2, tim, timeout, Tip60, tna, tomb, Top1, topi, trem, tth, Ubc6, Utx, wuc

Gene set: nuclear chromatin (GO:0000790)
